Organism: Mus musculus
Source: Mouse Genome Informatics, Mammalian Phenotype annotations of single-gene genotypes

Genes whose perturbation gives this phenotype (1):
- Erbb2 (erb-b2 receptor tyrosine kinase 2): Erbb2<tm3(Erbb2)Mul>/Erbb2<tm3(Erbb2)Mul> PMID:12052879

Phenotype: partial loss of secondary muscle spindle
missing a portion of the sensory organ in muscle; involved in the stretch reflex and is not sensitive to stretch velocity
Identifier: MP:0000996
Synonyms: partial loss of muscle spindle-secondary
Parent terms: is a abnormal secondary muscle spindle morphology
